Organism: Homo sapiens
Source: miEAA, miRTarBase mature

microRNAs (15):
- hsa-miR-106a-5p
- hsa-miR-106b-5p
- hsa-miR-17-5p
- hsa-miR-20a-5p
- hsa-miR-20b-5p
- hsa-miR-3146
- hsa-miR-335-5p
- hsa-miR-338-5p
- hsa-miR-3609
- hsa-miR-4796-3p
- hsa-miR-519d-3p
- hsa-miR-526b-3p
- hsa-miR-548ah-5p
- hsa-miR-589-3p
- hsa-miR-93-5p

microRNA set: XIRP2
